Transcription factor: DZIP1 (DAZ interacting zinc finger protein 1)
Species: Homo sapiens
Database: ChEA3 tissue library, urinary
Content: genes co-expressed with the factor in samples of this tissue

Co-expressed genes (300):
TUB, MYH10, EPHA7, FBXL21P, CCDC8, RAVER2, LRCH2, NAALAD2, NOL4, COX11, TARS3, ZNF594, SYCP2L, TXNDC16, BCLAF1, MTNAP1, CHD1, DACH1, EYA4, PNMA8A, FAM8A1, DPY19L3, CEP290, C2CD5, SLF1,
FAM184A, PRPF39, MYO3A, ZNF711, SCML1, RFX6, PHF10, CACHD1, TRMT11, CEP78, ZSCAN26, TMPO, TEX15, HSF2, GPRASP2, SRSF11, NEO1, RP5-862P8.2, IRS4, MYEF2, RABEP1, CREBZF, KLF12, DDX24, SRSF2,
STOX1, PM20D2, PNISR, FUBP1, ANKRD26, POLA1, AC243790.1, DHX9, HNRNPDL, NONO, LARS1, RP11-746P2.3, SRSF1, BLM, GJA3, SKIC3, SLIT2, CHD1L, BEX4, FAM171A1, ZNF227, SMO, PHIP, BRD8, PRTG,
COL25A1, CDO1, CDK5RAP2, SMAD9, ZSCAN12, DHX40, SRSF12, OCA2, GTF3C1, CADM1, ELP1, TUBE1, RP11-213G2.3, ELOVL2, ZNF181, SMC3, NUCKS1, SSX2IP, MSH6, MKS1, TCERG1, ZNF146, PELI2, APBB1, ADGRV1,
DENND5B, PAX3, NUP133, SRSF7, POLE, KLHL14, FANCM, GCFC2, METTL3, BRIP1, ADAM22, SCML2, SH3GL3, ZBTB10, HNRNPR, LONRF2, PNN, CHRFAM7A, IGF2BP1, CCDC138, PDCD11, TSPAN3, EPB41L3, AC005307.3, MDN1,
NKAPD1, NAP1L1, SLC25A27, CFAP43, ZDHHC17, UBA2, RFC3, PRP4K, DZIP3, RFC1, SLAIN1, CDC7, EMILIN3, ZDBF2, CAND2, KLHL23, DDX46, PPM1E, TMEM170B, RBM26, ADAM11, RIF1, TSPYL1, CENPF, ZNF214,
MTR, NEK3, USP11, RPL6, SRSF10, WASF1, ALDH1A2, EBF3, SPECC1L, KIF20B, PHF3, AMPH, HOXA10, RP11-22B23.1, ZNF618, YTHDC2, PCDH9, ZNF286A, DHFR, LUC7L3, TSPYL4, CPAP, AGPAT4, CHST10, RP11-86K22.1,
TBX18, SUPT16H, C5orf24, SMC1A, EIF3L, LMX1B, MATR3, FANCI, KBTBD11, THOC1, NUP155, MCM3, AGTPBP1, CEP295, SASS6, ZNF45, ZNF155, LRPPRC, TBC1D4, ADGRL2, DNAJC18, FAHD2A, BRD7, PTPRG, HNRNPC,
ID4, AFDN, ROBO2, MATCAP2, PCM1, RP6-24A23.6, RTTN, KIF15, NASP, HFM1, SEPTIN6, NAA16, USP51, HOXB9, TMEM38B, RBMX, ZC3H13, WDR33, NCR3LG1, ENPP1, PRKD1, SLC35F1, KIF7, FAT3, KCNB2,
LRRC9, PSIP1, SAMD11, GPBP1, HDDC2, CEP95, CSRNP3, CBX2, ADGRL3, ROBO1, CTBP2, NR2C1, ZNF569, ZRANB2, ETNK1, FBN2, GOLGA8T, NSD1, COCH, ZFR, HNRNPU, GOPC, NOL11, MTERF2, ZNF221,
BCL7A, EXOSC10, TOP2A, KIF3A, CDCA7, TPR, MAP3K7, KLHL15, BRD2, IQGAP2, RTL6, SOBP, GATC, C6orf118, EIF1AX, AARS2, HOXD10, TUT4, ANP32A, H2AZ2, UTP14C, RNF40, CHD4, FERMT2, BIVM,
TUBB2B, DPYSL5, ZMYM3, TOP3A, FANCB, PABPC4L, SART3, RPL5, CENPE, USP1, ZMYM4, USP28, KNTC1, POLD3, LGR5, ADD3, ILF3, POLE2, UBTF, TFAM, SMC2, B4GAT1, DDX12P, ZBED3, DHX30
